Set: TFPT
Species: Homo sapiens
Database: Harmonizome dataset Pathway Commons Protein-Protein Interactions
Description: TCF3 (E2A) fusion partner (in childhood Leukemia).  (NCBI Entrez Gene Database, 29844)
Link: http://www.ncbi.nlm.nih.gov/gene/29844
Set type: interacting protein
Association: protein-protein associations from low-throughput or high-throughput protein-protein interaction data
Measurement: association by data aggregation

Genes (80):
- ACTL6A (actin like 6A)
- ACTR5 (actin related protein 5)
- ACTR6 (actin related protein 6)
- ACTR8 (actin related protein 8)
- ADRM1 (ADRM1 26S proteasome ubiquitin receptor)
- APP (amyloid beta precursor protein)
- BRD8 (bromodomain containing 8)
- CDK1 (cyclin dependent kinase 1)
- DMAP1 (DNA methyltransferase 1 associated protein 1)
- EAF1 (ELL associated factor 1)
- EAF2 (ELL associated factor 2)
- ELL (elongation factor for RNA polymerase II)
- EP400 (E1A binding protein p400)
- EPC1 (enhancer of polycomb 1)
- HNF4A (hepatocyte nuclear factor 4 alpha)
- ING3 (inhibitor of growth family member 3)
- INO80 (INO80 complex ATPase subunit)
- INO80B (INO80 complex subunit B)
- INO80C (INO80 complex subunit C)
- INO80D (INO80 complex subunit D)
- INO80E (INO80 complex subunit E)
- KAT5 (lysine acetyltransferase 5)
- MCRS1 (microspherule protein 1)
- MEAF6 (MYST/Esa1 associated factor 6)
- MORF4L1 (mortality factor 4 like 1)
- MORF4L2 (mortality factor 4 like 2)
- MRGBP (MRG domain binding protein)
- NFRKB (nuclear factor related to kappaB binding protein)
- NOL3 (nucleolar protein 3)
- PAAF1 (proteasomal ATPase associated factor 1)
- PAWR (pro-apoptotic WT1 regulator)
- PSMA1 (proteasome 20S subunit alpha 1)
- PSMA2 (proteasome 20S subunit alpha 2)
- PSMA3 (proteasome 20S subunit alpha 3)
- PSMA4 (proteasome 20S subunit alpha 4)
- PSMA5 (proteasome 20S subunit alpha 5)
- PSMA6 (proteasome 20S subunit alpha 6)
- PSMA7 (proteasome 20S subunit alpha 7)
- PSMB1 (proteasome 20S subunit beta 1)
- PSMB2 (proteasome 20S subunit beta 2)
- PSMB3 (proteasome 20S subunit beta 3)
- PSMB4 (proteasome 20S subunit beta 4)
- PSMB5 (proteasome 20S subunit beta 5)
- PSMB6 (proteasome 20S subunit beta 6)
- PSMC1 (proteasome 26S subunit, ATPase 1)
- PSMC2 (proteasome 26S subunit, ATPase 2)
- PSMC3 (proteasome 26S subunit, ATPase 3)
- PSMC4 (proteasome 26S subunit, ATPase 4)
- PSMC5 (proteasome 26S subunit, ATPase 5)
- PSMC6 (proteasome 26S subunit, ATPase 6)
- PSMD1 (proteasome 26S subunit, non-ATPase 1)
- PSMD10 (proteasome 26S subunit, non-ATPase 10)
- PSMD11 (proteasome 26S subunit, non-ATPase 11)
- PSMD12 (proteasome 26S subunit, non-ATPase 12)
- PSMD13 (proteasome 26S subunit, non-ATPase 13)
- PSMD14 (proteasome 26S subunit, non-ATPase 14)
- PSMD2 (proteasome 26S subunit ubiquitin receptor, non-ATPase 2)
- PSMD3 (proteasome 26S subunit, non-ATPase 3)
- PSMD4 (proteasome 26S subunit ubiquitin receptor, non-ATPase 4)
- PSMD6 (proteasome 26S subunit, non-ATPase 6)
- PSMD7 (proteasome 26S subunit, non-ATPase 7)
- PSMD8 (proteasome 26S subunit, non-ATPase 8)
- PTPN2 (protein tyrosine phosphatase non-receptor type 2)
- RAD23B (RAD23 nucleotide excision repair protein B)
- RUNDC3A (RUN domain containing 3A)
- RUVBL1 (RuvB like AAA ATPase 1)
- RUVBL2 (RuvB like AAA ATPase 2)
- SMARCA1 (SNF2 related chromatin remodeling ATPase 1)
- SRCAP (Snf2 related CREBBP activator protein)
- SUMO2 (small ubiquitin like modifier 2)
- TCF3 (transcription factor 3)
- TPM3 (tropomyosin 3)
- TRRAP (transformation/transcription domain associated protein)
- TXNL1 (thioredoxin like 1)
- UCHL5 (ubiquitin C-terminal hydrolase L5)
- USP14 (ubiquitin specific peptidase 14)
- VPS72 (vacuolar protein sorting 72 homolog)
- YEATS4 (YEATS domain containing 4)
- YY1 (YY1 transcription factor)
- ZNHIT1 (zinc finger HIT-type containing 1)
